Organism: Homo sapiens
Source: Harmonizome dataset KEA Substrates of Kinases
Set type: kinase
Association: substrate-kinase associations from low-throughput or high-throughput phosphoproteomics data
Measurement: association by data aggregation

Genes (1):
H3C1

Set: TGM2
transglutaminase 2. Transglutaminases are enzymes that catalyze the crosslinking of proteins by epsilon-gamma glutamyl lysine isopeptide bonds. While the primary structure of transglutaminases is not conserved, they all have the same amino acid sequence at their active sites and their activity is calcium-dependent. The protein encoded by this gene acts as a monomer, is induced by retinoic acid, and appears to be involved in apoptosis. Finally, the encoded protein is the autoantigen implicated in celiac disease. Two transcript variants encoding different isoforms have been found for this gene. [provided by RefSeq, Jul 2008] (NCBI Entrez Gene Database, 7052)
Link: http://www.ncbi.nlm.nih.gov/gene/7052
